Relations of Homo sapiens RUFY1 in curated interaction databases, through Pathway Commons

RUFY1 interacts with ABCB10 (BioGRID) [PMID 36282215]; ABCD3 (BioGRID) [PMID 36282215]; ACACA (BioGRID) [PMID 36282215]; ACLY (BioGRID) [PMID 36282215]; ACOX3 (BioGRID) [PMID 35831314]; ACTA2 (BioGRID) [PMID 36282215]; ACTG1 (BioGRID) [PMID 36282215]; AHCY (BioGRID) [PMID 36282215]; AIFM1 (BioGRID) [PMID 36282215]; ALDH18A1 (BioGRID) [PMID 36282215]; ALDH3A2 (BioGRID) [PMID 36282215]; AMOT (BioGRID) [PMID 36282215]; ANAPC7 (BioGRID) [PMID 36282215]; ANKFY1 (BioGRID) [PMID 34079125]; ANKHD1 (BioGRID) [PMID 35831314]; AP1M1 (BioGRID) [PMID 36282215]; AP1M2 (BioGRID) [PMID 36282215]; AP3B2 (BioGRID) [PMID 23144738]; AP3D1 (BioGRID) [PMID 23144738]; AP3M1 (BioGRID) [PMID 23144738]; AP3S1 (BioGRID) [PMID 23144738]; ARL8A (BioGRID) [PMID 35844135]; ARL8B (BioGRID) [PMID 35844135, 36282215]; ASF1B (BioGRID) [PMID 35831314]; ASPA (IntAct/BioGRID) [PMID 28514442].
RUFY1 interacts with ATAD3A (BioGRID) [PMID 36282215]; ATG16L1 (BioGRID) [PMID 37689310]; ATP1A1 (BioGRID) [PMID 36282215]; ATP2A1 (BioGRID) [PMID 36282215]; ATP2A2 (BioGRID) [PMID 36282215]; ATP5F1A (BioGRID) [PMID 36282215]; ATP5F1B (BioGRID) [PMID 36282215]; ATP5F1C (BioGRID) [PMID 36282215]; ATXN10 (BioGRID) [PMID 36282215]; BMX (BIND/BioGRID/HPRD) [PMID 11877430]; BRCA1 (BioGRID) [PMID 34591612]; BSG (BioGRID) [PMID 36282215]; C1QBP (BioGRID) [PMID 36282215]; CAD (BioGRID) [PMID 36282215]; CALM1 (BioGRID) [PMID 36282215]; CALM2 (BioGRID) [PMID 36282215]; CALM3 (BioGRID) [PMID 36282215]; CAND1 (BioGRID) [PMID 36282215]; CAPN2 (BioGRID) [PMID 36282215]; CAPZA1 (BioGRID) [PMID 35831314, 36282215]; CAPZB (BioGRID) [PMID 35831314, 36282215]; CARM1 (BioGRID) [PMID 35831314]; CAV1 (BioGRID) [PMID 34079125]; CCAR2 (BioGRID) [PMID 36282215]; CCDC183 (IntAct/BioGRID) [PMID 26186194, 28514442, 33961781].
RUFY1 interacts with CCNF (BioGRID) [PMID 36114006]; CCT2 (BioGRID) [PMID 36282215]; CCT3 (BioGRID) [PMID 36282215]; CCT4 (BioGRID) [PMID 36282215]; CCT5 (BioGRID) [PMID 36282215]; CCT7 (BioGRID) [PMID 36282215]; CCT8 (BioGRID) [PMID 22939629, 36282215]; CD70 (IntAct/BioGRID) [PMID 28514442, 33961781]; CD79B (IntAct/BioGRID) [PMID 28514442, 33961781]; CDC42 (BioGRID) [PMID 31871319]; CDC42BPA (BioGRID) [PMID 36282215]; CDK1 (BioGRID) [PMID 36282215]; CERT1 (IntAct/BioGRID) [PMID 28514442, 33961781]; CFL1 (BioGRID) [PMID 36282215]; CFTR (IntAct) [PMID 36012204]; CIAO2B (BioGRID) [PMID 36282215]; CLTC (BioGRID) [PMID 36282215]; CNP (BioGRID) [PMID 36282215]; COMT (BioGRID) [PMID 33961781, 36282215]; COPA (BioGRID) [PMID 36282215]; COPB1 (BioGRID) [PMID 36282215]; COPB2 (BioGRID) [PMID 22863883, 36282215]; COPE (BioGRID) [PMID 36282215]; COPG1 (BioGRID) [PMID 22863883, 36282215]; COPZ1 (BioGRID) [PMID 22863883].
RUFY1 interacts with CPNE3 (BioGRID) [PMID 36282215]; CSE1L (BioGRID) [PMID 36282215]; CSTB (BioGRID) [PMID 36282215]; CUL3 (BioGRID) [PMID 35563538]; CYFIP1 (BioGRID) [PMID 36282215]; DCAF7 (BioGRID) [PMID 36282215]; DCTN1 (BioGRID) [PMID 36282215]; DCTN2 (BioGRID) [PMID 36282215]; DDB1 (BioGRID) [PMID 36282215]; DDX17 (BioGRID) [PMID 36282215]; DDX21 (BioGRID) [PMID 36282215]; DDX3Y (BioGRID) [PMID 36282215]; DHX15 (BioGRID) [PMID 36282215]; DHX9 (BioGRID) [PMID 36282215]; DIAPH1 (BioGRID) [PMID 36282215]; DNAJA1 (BioGRID) [PMID 36282215]; DNAJA2 (BioGRID) [PMID 36282215]; DNAJC7 (BioGRID) [PMID 36282215]; DPM1 (BioGRID) [PMID 36282215]; DYNC1H1 (BioGRID) [PMID 23144738, 36282215]; DYNC1I2 (BioGRID) [PMID 28718761, 36282215]; DYNC1LI1 (BioGRID) [PMID 36282215]; DYNC1LI2 (BioGRID) [PMID 36282215]; DYNLRB1 (BioGRID) [PMID 36282215]; EEA1 (IntAct/BioGRID) [PMID 29568061].
RUFY1 interacts with EEF1AKMT3 (BioGRID) [PMID 33961781]; EEF1G (BioGRID) [PMID 36282215]; EEF2 (BioGRID) [PMID 36282215]; EFTUD2 (BioGRID) [PMID 36282215]; EIF3L (BioGRID) [PMID 36282215]; EMD (BioGRID) [PMID 36282215]; EPHA3 (IntAct/HPRD) [PMID 11877430]; EPRS1 (BioGRID) [PMID 36282215]; ESR1 (BioGRID) [PMID 33961781]; ESR2 (BioGRID) [PMID 29509190]; ESYT2 (BioGRID) [PMID 36282215]; EXD2 (BioGRID) [PMID 36282215]; FAF2 (BioGRID) [PMID 36282215]; FAM114A2 (BioGRID) [PMID 35831314]; FAM53B (BioGRID) [PMID 36282215]; FAM9C (BioGRID) [PMID 33961781]; FAR1 (BioGRID) [PMID 36282215]; FARSA (BioGRID) [PMID 36282215]; FAS (IntAct/BioGRID) [PMID 26186194, 28514442, 33961781]; FASN (BioGRID) [PMID 36282215]; FBL (BioGRID) [PMID 36282215]; FBXO22 (BioGRID) [PMID 36282215]; FKBP8 (BioGRID) [PMID 36282215]; FLNA (BioGRID) [PMID 36282215]; FNTA (BioGRID) [PMID 35831314].
RUFY1 interacts with FOCAD (BioGRID) [PMID 36282215]; FOSL2 (IntAct/BioGRID) [PMID 26186194, 28514442, 33961781]; FOXN2 (IntAct) [PMID 31585087]; GALK1 (BioGRID) [PMID 36282215]; GAPVD1 (BioGRID) [PMID 36282215]; GCN1 (BioGRID) [PMID 36282215]; GGH (BioGRID) [PMID 36282215]; GIGYF2 (BioGRID) [PMID 36282215]; GIT2 (BioGRID) [PMID 21988832]; GLRA2 (BioGRID) [PMID 36282215]; GOLGA1 (BioGRID) [PMID 34079125]; GORASP1 (BioGRID) [PMID 34079125]; GRIK4 (BioGRID) [PMID 14617813]; GRK6 (BioGRID) [PMID 33961781]; GYPA (BioGRID) [PMID 33961781]; H1-0 (BioGRID) [PMID 36282215]; H1-1 (BioGRID) [PMID 36282215]; H1-10 (BioGRID) [PMID 36282215]; H1-2 (BioGRID) [PMID 36282215]; H1-5 (BioGRID) [PMID 36282215]; H2AC12 (BioGRID) [PMID 36282215]; H2BC3 (BioGRID) [PMID 36282215]; H2BC9 (BioGRID) [PMID 36282215]; H4C1 (BioGRID) [PMID 36282215]; H4C11 (BioGRID) [PMID 36282215].
RUFY1 interacts with H4C12 (BioGRID) [PMID 36282215]; H4C13 (BioGRID) [PMID 36282215]; H4C14 (BioGRID) [PMID 36282215]; H4C15 (BioGRID) [PMID 36282215]; H4C16 (BioGRID) [PMID 36282215]; H4C2 (BioGRID) [PMID 36282215]; H4C3 (BioGRID) [PMID 36282215]; H4C4 (BioGRID) [PMID 36282215]; H4C5 (BioGRID) [PMID 36282215]; H4C6 (BioGRID) [PMID 36282215]; H4C8 (BioGRID) [PMID 36282215]; H4C9 (BioGRID) [PMID 36282215]; HACD3 (BioGRID) [PMID 36282215]; HADHA (BioGRID) [PMID 36282215]; HAT1 (BioGRID) [PMID 36282215]; HCK (IntAct/BioGRID) [PMID 17868192]; HDAC1 (BioGRID) [PMID 34709266]; HDAC2 (BioGRID) [PMID 36282215]; HDAC3 (BioGRID) [PMID 36282215]; HELZ (BioGRID) [PMID 36282215]; HNRNPF (BioGRID) [PMID 36282215]; HNRNPH1 (BioGRID) [PMID 36282215]; HNRNPH2 (BioGRID) [PMID 36282215]; HNRNPK (BioGRID) [PMID 35831314, 36282215]; HNRNPM (BioGRID) [PMID 36282215].
RUFY1 interacts with HPRT1 (BioGRID) [PMID 36282215]; HSD17B12 (BioGRID) [PMID 36282215]; HSP90AA1 (BioGRID) [PMID 36282215]; HSP90AB1 (BioGRID) [PMID 36282215]; HSP90AB2P (BioGRID) [PMID 36282215]; HSP90AB3P (BioGRID) [PMID 36282215]; HSP90AB4P (BioGRID) [PMID 36282215]; HSP90B1 (IntAct/BioGRID) [PMID 30021884]; HSPA1A (BioGRID) [PMID 33961781, 36282215]; HSPA1B (BioGRID) [PMID 33961781, 36282215]; HSPA1L (BioGRID) [PMID 36282215]; HSPA2 (BioGRID) [PMID 36282215]; HSPA4 (BioGRID) [PMID 36282215]; HSPA4L (BioGRID) [PMID 36282215]; HSPA5 (BioGRID) [PMID 36282215]; HSPA7 (BioGRID) [PMID 33961781, 36282215]; HSPA8 (BioGRID) [PMID 36282215]; HSPA9 (BioGRID) [PMID 36282215]; HSPB1 (BioGRID) [PMID 36282215]; HSPBP1 (IntAct/BioGRID) [PMID 28514442, 36282215]; HSPD1 (BioGRID) [PMID 36282215]; HSPH1 (BioGRID) [PMID 36282215]; HUWE1 (BioGRID) [PMID 36282215]; IARS1 (BioGRID) [PMID 36282215]; IFITM1 (BioGRID) [PMID 34709727].
RUFY1 interacts with IFITM3 (BioGRID) [PMID 34709727]; IGF2BP1 (BioGRID) [PMID 36282215]; ILF2 (BioGRID) [PMID 36282215]; IMPDH2 (BioGRID) [PMID 36282215]; IPO4 (BioGRID) [PMID 36282215]; IPO7 (BioGRID) [PMID 36282215]; IQGAP1 (BioGRID) [PMID 36282215]; IRS4 (BioGRID) [PMID 36282215]; ITSN2 (BioGRID) [PMID 22558309]; KBTBD4 (BioGRID) [PMID 33417871]; KDM1A (BioGRID) [PMID 34709266]; KIF11 (BioGRID) [PMID 36282215]; KLC4 (BioGRID) [PMID 22863883]; KMT2A (BioGRID) [PMID 36282215]; KPNA2 (BioGRID) [PMID 36282215]; KPNB1 (BioGRID) [PMID 36282215]; KRT37 (BioGRID) [PMID 33961781]; KXD1 (BioGRID) [PMID 33961781]; LAGE3 (BioGRID) [PMID 33961781]; LAMP2 (BioGRID) [PMID 34079125]; LAMTOR1 (BioGRID) [PMID 33961781, 34079125]; LBR (BioGRID) [PMID 36282215]; LDHA (BioGRID) [PMID 36282215]; LDHB (BioGRID) [PMID 36282215]; LRPPRC (BioGRID) [PMID 36282215].
RUFY1 interacts with LRRC40 (BioGRID) [PMID 33961781]; LRRK2 (IntAct) [PMID 31046837]; MAGED2 (BioGRID) [PMID 36282215]; MARS1 (BioGRID) [PMID 36282215]; MATR3 (BioGRID) [PMID 36282215]; MCCC1 (BioGRID) [PMID 36282215]; MCCC2 (BioGRID) [PMID 36282215]; MCM3 (BioGRID) [PMID 36282215]; MOGS (BioGRID) [PMID 36282215]; MORF4L1 (BioGRID) [PMID 35831314]; MRPS18B (BioGRID) [PMID 36282215]; MRPS22 (BioGRID) [PMID 36282215]; MRPS23 (BioGRID) [PMID 36282215]; MRPS27 (BioGRID) [PMID 36282215]; MRPS31 (BioGRID) [PMID 36282215]; MSH6 (BioGRID) [PMID 36282215]; MTA2 (BioGRID) [PMID 36282215]; MTHFD1 (BioGRID) [PMID 36282215]; MYH9 (BioGRID) [PMID 36282215]; MYL12A (BioGRID) [PMID 36282215]; MYL6 (BioGRID) [PMID 36282215]; MYLK2 (BioGRID) [PMID 36282215]; MYO1B (BioGRID) [PMID 36282215]; MYO1C (BioGRID) [PMID 36282215]; NAP1L1 (BioGRID) [PMID 36282215].
RUFY1 interacts with NAP1L4 (BioGRID) [PMID 36282215]; NCL (BioGRID) [PMID 36282215]; NCOR1 (BioGRID) [PMID 36282215]; NDUFS3 (BioGRID) [PMID 36282215]; NDUFS8 (BioGRID) [PMID 36282215]; NFIC (BioGRID) [PMID 35831314]; NGB (BioGRID) [PMID 31405213]; NLN (IntAct/BioGRID) [PMID 26496610]; NME2 (BioGRID) [PMID 36282215]; NPEPPS (BioGRID) [PMID 36282215]; NPM1 (BioGRID) [PMID 36282215]; NRDC (BioGRID) [PMID 36282215]; NTMT1 (BioGRID) [PMID 36282215]; NTPCR (BioGRID) [PMID 36282215]; NTRK1 (BioGRID) [PMID 25921289]; NUMB (BioGRID) [PMID 36282215]; NUP188 (BioGRID) [PMID 36282215]; NUP205 (BioGRID) [PMID 36282215]; NUP93 (BioGRID) [PMID 36282215]; NUP98 (BioGRID) [PMID 36282215]; NXN (BioGRID) [PMID 36282215]; OAS1 (IntAct/BioGRID) [PMID 32296183]; OPA1 (BioGRID) [PMID 36282215]; OTUB1 (BioGRID) [PMID 35831314]; PAICS (BioGRID) [PMID 36282215].
RUFY1 interacts with PC (BioGRID) [PMID 36282215]; PCCA (BioGRID) [PMID 36282215]; PCCB (BioGRID) [PMID 36282215]; PCMT1 (BioGRID) [PMID 36282215]; PDCD6IP (BioGRID) [PMID 36282215]; PELO (BioGRID) [PMID 36282215]; PEX14 (BioGRID) [PMID 34079125]; PFKL (BioGRID) [PMID 36282215]; PFKP (BioGRID) [PMID 36282215]; PFN1 (BioGRID) [PMID 34079125]; PGM3 (BioGRID) [PMID 36282215]; PGRMC1 (BioGRID) [PMID 36282215]; PHACTR2 (BioGRID) [PMID 35831314]; PHB1 (BioGRID) [PMID 36282215]; PHB2 (BioGRID) [PMID 36282215]; PHF21A (BioGRID) [PMID 34709266]; PHGDH (BioGRID) [PMID 36282215]; PHKA2 (BioGRID) [PMID 36282215]; PIAS2 (IntAct/BioGRID) [PMID 21988832]; PKM (BioGRID) [PMID 36282215]; PKN2 (IntAct/BioGRID) [PMID 26496610]; PLD3 (BioGRID) [PMID 36282215]; PLS1 (BioGRID) [PMID 36282215]; PMF1 (IntAct/BioGRID) [PMID 28514442, 33961781]; PODXL (BioGRID) [PMID 30407695].
RUFY1 interacts with PPP2R1A (BioGRID) [PMID 36282215]; PPP2R1B (BioGRID) [PMID 36282215]; PPP2R2A (BioGRID) [PMID 36282215]; PRDX1 (BioGRID) [PMID 36282215]; PRDX2 (BioGRID) [PMID 36282215]; PRDX4 (BioGRID) [PMID 36282215]; PRKDC (BioGRID) [PMID 36282215]; PRKN (BioGRID) [PMID 35509820]; PRMT1 (BioGRID) [PMID 36282215]; PRMT3 (BioGRID) [PMID 35831314]; PRMT5 (BioGRID) [PMID 36282215]; PRPF19 (BioGRID) [PMID 36282215]; PSMC1 (BioGRID) [PMID 36282215]; PSMC3 (BioGRID) [PMID 36282215]; PSMC5 (BioGRID) [PMID 36282215]; PSMC6 (BioGRID) [PMID 36282215]; PSMD13 (BioGRID) [PMID 35831314]; PSMD3 (BioGRID) [PMID 36282215]; PSME3 (BioGRID) [PMID 36282215]; PSME4 (BioGRID) [PMID 22863883]; PTBP1 (BioGRID) [PMID 36282215]; PUF60 (BioGRID) [PMID 35831314]; PYGL (BioGRID) [PMID 36282215]; RAB11A (BioGRID) [PMID 34079125, 37232246]; RAB14 (BioGRID) [PMID 20534812, 36282215].
RUFY1 interacts with RAB25 (BioGRID) [PMID 37232246]; RAB2A (BioGRID) [PMID 34079125]; RAB35 (BioGRID) [PMID 34079125]; RAB39B (IntAct/BioGRID) [PMID 25416956, 31515488]; RAB3IP (IntAct/BioGRID) [PMID 25416956, 31515488]; RAB4A (BioGRID/HPRD) [PMID 11172003, 14617813, 20534812, 34079125, 37232246]; RAB5A (BioGRID) [PMID 14617813, 34079125]; RAB5C (BioGRID) [PMID 34079125]; RAB9A (IntAct/BioGRID) [PMID 29568061, 34079125]; RABEP1 (BioGRID) [PMID 14617813]; RAC1 (BioGRID) [PMID 31871319]; RAC2 (BioGRID) [PMID 31871319]; RALBP1 (IntAct/BioGRID) [PMID 28514442]; RAN (BioGRID) [PMID 36282215]; RANBP2 (BioGRID) [PMID 36282215]; RANGAP1 (BioGRID) [PMID 36282215]; RARA (BioGRID) [PMID 36282215]; RARS1 (BioGRID) [PMID 36282215]; RAVER1 (BioGRID) [PMID 36282215]; RBBP4 (BioGRID) [PMID 36282215]; RCN2 (BioGRID) [PMID 36282215]; RCOR1 (BioGRID) [PMID 34709266]; RHOA (BioGRID) [PMID 31871319]; RHOD (BioGRID) [PMID 31871319]; RHOG (BioGRID) [PMID 31871319].
RUFY1 interacts with RHOH (BioGRID) [PMID 31871319]; RHOQ (BioGRID) [PMID 31871319]; RND2 (BioGRID) [PMID 31871319]; RND3 (BioGRID) [PMID 31871319]; RNF213 (BioGRID) [PMID 36282215]; RNF40 (BioGRID) [PMID 35831314]; RNF7 (BioGRID) [PMID 35831314]; RNH1 (BioGRID) [PMID 36282215]; RO60 (BioGRID) [PMID 36282215]; ROCK1 (BioGRID) [PMID 35831314]; RPL10 (BioGRID) [PMID 36282215]; RPL11 (BioGRID) [PMID 36282215]; RPL12 (BioGRID) [PMID 36282215]; RPL18 (BioGRID) [PMID 36282215]; RPL23 (BioGRID) [PMID 36282215]; RPL23A (BioGRID) [PMID 36282215]; RPL24 (BioGRID) [PMID 36282215]; RPL26L1 (BioGRID) [PMID 36282215]; RPL27A (BioGRID) [PMID 36282215]; RPL3 (BioGRID) [PMID 36282215]; RPL31 (BioGRID) [PMID 36282215]; RPL4 (BioGRID) [PMID 36282215]; RPL9 (BioGRID) [PMID 36282215]; RPL9P7 (BioGRID) [PMID 36282215]; RPL9P8 (BioGRID) [PMID 36282215].
RUFY1 interacts with RPLP0 (BioGRID) [PMID 36282215]; RPLP0P6 (BioGRID) [PMID 36282215]; RPLP2 (BioGRID) [PMID 36282215]; RPN1 (BioGRID) [PMID 36282215]; RPN2 (BioGRID) [PMID 36282215]; RPS10 (BioGRID) [PMID 36282215]; RPS10P5 (BioGRID) [PMID 36282215]; RPS11 (BioGRID) [PMID 36282215]; RPS14 (BioGRID) [PMID 36282215]; RPS15A (BioGRID) [PMID 36282215]; RPS16 (BioGRID) [PMID 36282215]; RPS17 (BioGRID) [PMID 36282215]; RPS18 (BioGRID) [PMID 36282215]; RPS19 (BioGRID) [PMID 36282215]; RPS2 (BioGRID) [PMID 36282215]; RPS20 (BioGRID) [PMID 36282215]; RPS24 (BioGRID) [PMID 36282215]; RPS25 (BioGRID) [PMID 36282215]; RPS26 (BioGRID) [PMID 36282215]; RPS27 (BioGRID) [PMID 36282215]; RPS27A (BioGRID) [PMID 36282215]; RPS3 (BioGRID) [PMID 36282215]; RPS4X (BioGRID) [PMID 36282215]; RPS4Y1 (BioGRID) [PMID 36282215]; RPS4Y2 (BioGRID) [PMID 36282215].
RUFY1 interacts with RPS7 (BioGRID) [PMID 36282215]; RPS8 (BioGRID) [PMID 36282215]; RPS9 (BioGRID) [PMID 36282215]; RPSA (BioGRID) [PMID 36282215]; RUBCNL (IntAct/BioGRID) [PMID 28514442, 33961781]; RUFY2 (IntAct/BioGRID) [PMID 26496610, 28514442, 33961781, 36282215]; RUFY3 (IntAct/BioGRID) [PMID 28514442, 33961781, 36282215]; RUVBL1 (BioGRID) [PMID 36282215]; SARS2 (BioGRID) [PMID 35831314]; SART3 (BioGRID) [PMID 22863883]; SCRIB (BioGRID) [PMID 36282215]; SDHA (BioGRID) [PMID 36282215]; SEC24A (BioGRID) [PMID 35831314]; SERPINH1 (BioGRID) [PMID 36282215]; SF3B3 (BioGRID) [PMID 36282215]; SFXN1 (BioGRID) [PMID 36282215]; SKP1 (BioGRID) [PMID 36282215]; SLC25A1 (BioGRID) [PMID 36282215]; SLC25A11 (BioGRID) [PMID 36282215]; SLC25A13 (BioGRID) [PMID 36282215]; SLC25A22 (BioGRID) [PMID 36282215]; SLC25A3 (BioGRID) [PMID 36282215]; SLC25A5 (BioGRID) [PMID 36282215]; SLC25A6 (BioGRID) [PMID 36282215]; SLC3A2 (BioGRID) [PMID 36282215].
RUFY1 interacts with SMC2 (BioGRID) [PMID 36282215]; SNRNP200 (BioGRID) [PMID 36282215]; SNX8 (IntAct/BioGRID) [PMID 28514442]; SRA1 (IntAct/BioGRID) [PMID 26496610]; SRP72 (BioGRID) [PMID 36282215]; SRPRB (BioGRID) [PMID 36282215]; SSR4 (BioGRID) [PMID 36282215]; ST8SIA1 (IntAct/BioGRID) [PMID 26186194, 28514442]; ST8SIA4 (IntAct/BioGRID) [PMID 28514442, 33961781]; STOML2 (BioGRID) [PMID 36282215]; STRAP (BioGRID) [PMID 36282215]; STUB1 (BioGRID) [PMID 36282215]; STX7 (BioGRID) [PMID 34079125]; SYCE1 (BioGRID) [PMID 33961781]; SYNC (IntAct/BioGRID) [PMID 28514442, 33961781]; TARDBP (BioGRID) [PMID 36282215]; TBL1XR1 (BioGRID) [PMID 36282215]; TCP1 (BioGRID) [PMID 36282215]; TELO2 (BioGRID) [PMID 22863883]; TGOLN2 (IntAct/BioGRID) [PMID 26186194, 28514442, 29568061, 35696571]; TIMM23 (IntAct/BioGRID) [PMID 28514442]; TIMM50 (BioGRID) [PMID 36282215]; TIPARP (BioGRID) [PMID 35439318]; TMEM33 (BioGRID) [PMID 36282215]; TMPO (BioGRID) [PMID 36282215].
RUFY1 interacts with TRAP1 (BioGRID) [PMID 36282215]; TRAV20 (BioGRID) [PMID 33961781]; TRIM23 (IntAct/BioGRID) [PMID 32296183]; TRIM28 (BioGRID) [PMID 36282215]; TRIM67 (BioGRID) [PMID 36215168]; TRIM72 (BioGRID) [PMID 36282215]; TTC4 (BioGRID) [PMID 36282215]; TTI1 (BioGRID) [PMID 22863883]; TUBA1A (BioGRID) [PMID 23144738]; TUBAL3 (BioGRID) [PMID 36282215]; TUBB (BioGRID) [PMID 23144738]; TUBB4B (BioGRID) [PMID 36282215]; TUBGCP2 (BioGRID) [PMID 36282215]; TUFM (BioGRID) [PMID 36282215]; TXN (BioGRID) [PMID 36282215]; TXNDC17 (IntAct/BioGRID) [PMID 25416956]; UBA1 (BioGRID) [PMID 36282215]; UBA2 (BioGRID) [PMID 35831314]; UBA52 (BioGRID) [PMID 36282215]; UBB (BioGRID) [PMID 36282215]; UBC (BioGRID) [PMID 36282215]; UBE2O (BioGRID) [PMID 36282215]; USO1 (BioGRID) [PMID 36282215]; USP11 (BioGRID) [PMID 36282215]; USP24 (BioGRID) [PMID 36282215].
RUFY1 interacts with USP7 (BioGRID) [PMID 36282215]; USP9X (BioGRID) [PMID 36282215]; UTP25 (IntAct/BioGRID) [PMID 25416956, 29892012, 31515488, 32296183]; VCL (BioGRID) [PMID 34079125]; VIM (BioGRID) [PMID 36282215]; VIRMA (BioGRID) [PMID 29507755]; VPS26A (BioGRID) [PMID 22939629]; VSIG1 (IntAct/BioGRID) [PMID 28514442]; WDFY2 (IntAct/BioGRID) [PMID 26186194, 28514442, 33961781]; WDR77 (BioGRID) [PMID 36282215]; XPO1 (BioGRID) [PMID 36282215]; XPO5 (BioGRID) [PMID 36282215]; XPOT (BioGRID) [PMID 36282215]; XRCC5 (BioGRID) [PMID 36282215]; XRCC6 (BioGRID) [PMID 36282215]; YME1L1 (BioGRID) [PMID 36282215]; YWHAE (BioGRID) [PMID 36282215]; YWHAQ (BioGRID) [PMID 36282215]; YWHAZ (BioGRID) [PMID 36282215]; ZRANB1 (BioGRID) [PMID 35944360].